# calcium:sodium antiporter activity involved in regulation of cardiac muscle cell membrane potential (GO:0086038)

Organism: Mus musculus
Source: miEAA, GO Annotations indirect mature

microRNAs (38):
- mmu-miR-3071-5p
- mmu-miR-466d-5p
- mmu-miR-669a-5p
- mmu-miR-466e-3p
- mmu-miR-2136
- mmu-miR-10a-5p
- mmu-miR-466d-3p
- mmu-miR-466k
- mmu-miR-669f-3p
- mmu-miR-3089-5p
- mmu-miR-665-3p
- mmu-miR-5104
- mmu-miR-1192
- mmu-miR-706
- mmu-miR-466a-3p
- mmu-miR-669f-5p
- mmu-miR-466i-5p
- mmu-miR-10b-5p
- mmu-miR-1199-5p
- mmu-miR-466l-5p
- mmu-miR-297b-3p
- mmu-miR-764-5p
- mmu-miR-1942
- mmu-miR-495-3p
- mmu-miR-344d-3p
- mmu-miR-344e-3p
- mmu-miR-3065-5p
- mmu-miR-339-5p
- mmu-miR-669m-3p
- mmu-miR-466n-3p
- mmu-miR-669l-5p
- mmu-miR-1195
- mmu-miR-669p-5p
- mmu-miR-410-3p
- mmu-miR-188-5p
- mmu-miR-804
- mmu-miR-218-5p
- mmu-miR-467g
